# P7.ap

Organism: Caenorhabditis elegans
Source: WormBase anatomy annotations

post-embryonic cell of pedigree P7.ap

Genes expressed here (1):
- mab-5 (Homeobox protein mab-5): WBPaper00001798

Identifier: WBbt:0007263
Parent terms: is a post-embryonic cell
